Relations of Homo sapiens MIR1275 in curated interaction databases, through Pathway Commons

MIR1275 interacts with RIGI (BioGRID) [PMID 32513696].